Organism: Homo sapiens
Source: Harmonizome dataset GWASdb SNP-Phenotype Associations
Set type: phenotype
Association: gene-phenotype associations by manual GWAS curation
Measurement: genetic association by data aggregation from genome-wide association and other genetic association studies

Genes (204):
TRIM65, TRIM47, WBP2, GMDS, SETBP1, PDCD11, ADAMTS9-AS2, ADAMTS18, FBF1, EPS15L1, CAMK2D, MRPL38, NT5C2, PMF1, UNC13D, COL25A1, LPP, CRBN, MTHFD1, PTGDR, ACOX1, KIAA1549, AMZ2P1, CALHM1, CYP4Z2P,
TRPM1, PRDM16, SYN2, PPP1R36, CNNM2, CHL1, LEPROTL1, FOXP2, CYP4B1, XPNPEP1, ITGA9, CNTNAP2, PITRM1, PDZD2, LRRC4C, IGSF21, KIRREL3, LOC285692, DNAH9, LOC100288728, DHX57, GEMIN6, MAP3K1, APBB2, GNG12,
SLC25A44, RBFOX1, ICA1L, GNA13, GLRX3, KCNK2, NCOA2, CALCRL, PPM1H, MYO7B, FHOD3, TRIM67, PTPRZ1, PCGF6, RNF144B, MYO6, PRKAB1, FHIT, ERCC6, COLGALT2, SH3PXD2A, LRRTM4, SRSF7, CARF, AK9,
LOC100505841, EFEMP1, GALM, WASF3, RHBDD1, SEMA6D, LRFN2, PMEL, LOC100128714, LIMS2, IL21R, ADAMTS16, DOK6, PPP1R16B, CARS1, STX8, LOC646730, KDM4C, CDH13, EEPD1, UNQ6494, TEX41, SLC35F3, BAZ1A, CCDC7,
CD226, SLC8B1, TPCN1, NAP1L4, PLCB1, FRMD4A, GPC5, AGBL1, LIMCH1, TAFA2, ACADSB, ITGB1, FGD4, BCKDHB, SOBP, FCHSD2, ESRRG, NUDT1, PIK3C2G, TET3, ENOX1, CCDC125, PRKG1, SERINC5, CDK14,
RAB20, CELSR1, BIN1, ERC2, NEB, MFSD12, LRP1B, LGALS9, CACNB2, RIF1, ZNF264, NPAS3, LSP1, CDK2, SOX5, TSEN15, MACROD2, ANKRD33B, RORA, LRIG1, HS6ST3, COBL, DLGAP1, MGST2, TCERG1L,
ARK2C, XKR4, MEIS2, DOCK1, TGFBR3, ZFYVE28, DPP10, ADCY2, SHISA6, SLC9A2, TENM4, OR1D2, CTBP2, CORIN, MYOC, ACSL1, RMDN2, DMGDH, LNX1, FLJ40288, CCDC60, SYN3, ZC3H6, DHX29, DACH1,
TSPOAP1, TTLL9, SPAG16, SDK1, RAB5B, KLB, CCDC102B, ZNF804A, TMEM181, SH3BP1, MSRA, DAP, DNAH5, PTPRM, DTNB, SENP7, GLB1, ACSM5, CCDC40, PTCH1, FBXO10, PSMC5, FTSJ3, SGPP2, FBXO5,
SACM1L, PDE11A, EFCAB11, NFIB

Set: abnormality of the cerebral subcortex
An abnormality of the cerebral subcortex. (Human Phenotype Ontology, HP_0010993)
Link: http://jjwanglab.org/gwasdb/gwasdb2/gwasdb2/go_trait/HP:0010993
